Set: H2AFZ_fibroblast of lung_hg19_1
Species: Homo sapiens
Database: Harmonizome dataset ENCODE Transcription Factor Binding Site Profiles
Set type: transcription factor binding site profile
Association: gene-transcription factor binding site profile associations by binding of transcription factor near transcription start site of gene in cell line
Measurement: transcription factor DNA-binding by ChIP-seq

Genes (2162):
TRIR, C11orf65, ACIN1, ANKRD33, CANT1, AMPH, CCDC85A, ARC, CACTIN-AS1, ATP8B3, BLOC1S1, FNDC11, CDC42EP5, APBB1IP, BTG2, CDK5R1, BTBD9, C1orf52, ACTN1, ALG12, ADAMTS15, ABI1, CD160, ARAP3, ATP5MG,
ABRA, BCAT2, AP4B1, ARHGAP6, ADARB1, BORCS7-ASMT, CBX3P2, ANKS1B, CDK13, DNAI7, BLOC1S3, ATF5, C14orf93, CASP2, CDH18, ALPK3, ACTN2, ANKEF1, CD44, BABAM2, ARRDC1, APOC1P1, DMAC2, CDADC1, CALY,
ANG, ADH1B, ALOX5, ACCS, ACOT13, CD79B, C7orf57, ARID3A, SPACA9, BOD1L1, CCDC13, C17orf100, CDK5RAP1, ABCG1, CCDC97, CALCOCO1, ATP11B, BTG1, ABCD1, ATG4A, BAZ2B, ABHD10, ARPP19, AKR1E2, CCNC,
BCL2L1, ANK3, CCDC117, ARHGEF6, C19orf25, B9D1, BTN2A1, ANPEP, AFF2, ACOT2, AP2A2, ADGRB2, AGO4, ERG28, FAM120A2P, C3orf62, ALKBH7, CAMK1G, ADH6, CARNS1, CDCA3, ADH1C, ARHGEF26-AS1, CACYBP, ADGRA3,
APIP, ABRACL, ATG2A, TSLIG2, ADAMTS9-AS2, AIF1L, CCDC51, ARG2, CANX, BATF3, CA3, C1orf35, ADSS2, CDK5RAP3, ATG16L1, CAGE1, B3GNT5, ATAD5, ADAMTS8, BMS1, CAV3, AR, AGO2, C11orf58, ATP6V1B2,
C1QTNF3, ADGRE5, CACHD1, AZIN1, ADCY6, C6orf89, ASH2L, ARAP1, TEDC1, CDK10, CDC20, SPOUT1, ADRA1D, RIMOC1, ADRB2, ATP8A2, ARHGEF28, BANF1, INAVA, ANK2, ARHGAP17, CA5B, ODAPH, ASB3, ALKBH1,
ADAMTS2, AMBN, BCR, FAM241A, CENATAC, BFSP1, CCNE1, CBLC, PKD1L1-AS1, BRF2, C1orf56, AHNAK2, C21orf91-OT1, PRXL2C, CCBE1, ARL14, ARHGAP26, ASH1L, CACNA1S, ARHGEF3, ILRUN, ARL6, ACADS, DGLUCY, ARRDC3,
APBA1, BRAF, AUP1, BRPF3, BUD31, BCL7B, ANAPC5, BRF1, ARHGAP11B, CADPS, PEAK3, AHCYL2, AASS, CCSER2, BUB3, ASF1B, ALS2, ACSS1, AGR2, CCDC124, CCDC89, ARHGEF18, ATP6V0E2, ARHGAP23, CDK2,
CCDC159, ARNT, CCNG2, CDH10, APOA5, AGTRAP, CCDC50, ACTB, ASIC5, AMER1, CAPZA3, C6orf132, CCDC88C, RMP64, ALDH9A1, ATP6V1G1, ARSD, ARF6, C2orf81, ADAMTS20, AHSA2P, PIERCE1, ACOX3, ALG13, CDK14,
CASC2, ARHGEF7, ADAMTS17, BAIAP2, ASCL3, BIVM, ACTR5, ACKR3, CFAP300, AKNA, ADGRL4, DNAAF19, ASGR1, FIRRM, APBA3, BRWD3, CCDC22, AAMDC, C3orf52, BEND6, ADAM15, ATRAID, C21orf58, ABR, ANKRD13A,
ARL3, ACYP2, AICDA, BACE1, ANKDD1A, ALPL, BHLHE41, CCNJ, ACTN4, ATP2A2, AKR1B1, CAMLG, BAK1, ANKRD13C, CD28, C2CD2L, SNHG28, BRCC3, BCL11A, ANKS6, ANKRD40, AGGF1, CCDC71, ABHD18, AMFR,
ANKRD20A5P, AP3B2, BATF2, AGAP11, TMEM132E-DT, CDC40, ATP6AP2, ARFIP1, CA8, BRINP1, ARHGEF1, CASP10, AP3D1, C2orf42, AMPD2, CACNB2, C10orf67, ABCC4, CD2BP2, AARS1, ANKRD13D, ATP6V0A1, CFAP65, ARMCX2, CFAP90,
CBX7, BACH2, ALKBH8, ABCG2, ANKRD50, ALDH1L2, BCAS3, CCDC3, ARL5B, CCND2, AP5Z1, AMZ2P1, ARMC9, A2M, CD52, CACNA1F, C15orf40, ALX4, CA13, ATP5F1B, BLOC1S6, CDAN1, AFF4, ALDH18A1, CCNG1,
AKAIN1, CCDC43, LINC02897, CDH5, CD248, CCDC144BP, ABCD3, ABHD15, PRMT2IP, BTBD6, CD38, ARK2N, ALDH3A2, C8orf34, C12orf71, BNIP3, CALHM3, ANXA4, RLIG1, CEP15, ARCN1, CCNA1, C8orf48, ALKBH4, ANAPC11,
AK4, BDNF-AS, ANKRD42, ATP6V1E2, LINC03042, C12orf56, ARHGEF39, ALDH4A1, ACOT4, KYAT3, AADAT, CABYR, CCNF, ACTR3C, CCDC42, CD96, ATPAF2, AMOTL2, ABAT, BARHL2, ATP6V1C2, ATP9B, CCDC93, CAMKK2, ADIPOR2,
ARHGDIA, AXIN1, ARID2, SNHG32, CATSPERE, C8orf33, APH1A, ATP5PD, ASCC3, C8B, ANKRD28, ARL4A, AKR1B15, AP2B1, ARL2, ARID5B, AKAP13, BTBD2, ANKRD63, C1QBP, CAMK4, ANKRD27, BEND3, AMMECR1L, CSTPP1,
CIMIP5, BAZ1B, BCO1, ACAD10, CAMK2N1, ACVRL1, ANKRD26, ARRB1, AMPD1, C16orf46, CDK20, AHR, ATP5PO, CCDC73, CCDC87, C1orf53, ATXN2L, ALDH6A1, ARPC5L, BLCAP, C19orf47, BAG4, CC2D2A, ODAD3, CDKAL1,
AKAP10, CALM2, BHLHA9, CASP8AP2, EPCIP-AS1, SHOC1, CDIPT, CD81, AGPAT4, MCUB, CACNA1G, APOBEC4, CCDC59, ANKRD36BP2, NDUFAF8, CCDC121, AMPD3, BRCA1, C6orf120, APOOL, ODAD2, CD40, BTG4, ANGPTL1, RTRAF,
C12orf43, AFTPH, CCDC90B, CD276, BMAL1, BCAP31, CD70, ATP6AP1, BECN1, CD302, SELENOH, ASAP2, C2CD5, ARHGAP19-SLIT1, TRAPPC14, BCAM, ATP6V1A, CCDC174, MRNIP, KCNJ5-AS1, C16orf95, CCDC170, CCDC54, ANAPC7, ASIC1,
CCDC127, CACNA1C, ARL8B, TOP6BL, ABCF2, C6orf141, CDRT15P3, CCDC88A, AK8, CCNH, ADCK1, ARPC4-TTLL3, ARL1, ADORA1, CCL2, C17orf58, CFAP77, CAMSAP1, ATXN7L3, CCDC178, BCL2A1, CDC23, CD200, BICD1, CARNMT1,
BCL7C, ABHD11, LTAP1, ASCL1, ARF4, AASDHPPT, AP1M1, ACAP3, CAPRIN1, AHCTF1, AANAT, ANGPTL6, LINC02693, EMSY, C17orf107, ARHGEF2, BRWD1-AS1, BCL6, DNAAF9, ATP6V1E1, ARHGAP4, AAK1, CDCP1, ACTG2, ARFGAP1,
CDK19, CCRL2, ACTN3, ANKRD37, ARHGAP32, APOF, C2orf72, B4GALT2, ADAMTS4, ANO6, ODR4, BEX2, ALG10, REX1BD, AKR1C1, ATXN7L3B, ARHGEF25, C2orf78, ALDH16A1, ADAMTS3, DNAAF8, EPCIP, BTN3A3, LINC02908, ACADL,
CCDC47, APOLD1, BRINP2, BLZF1, ADAM10, RPP38-DT, ADCY5, AMACR, ATG7, AKR7A2, CD8A, CAPZB, C10orf53, ARL6IP6, ASB8, AMOT, CCT5, AKAP17A, CD164, ATF1, APCDD1, AOC3, YWHAH-AS1, ATP5F1C, CD74,
CCT6B, CCDC71L, CDK9, CCDC102B, CASP12, BTBD7, ACVR2B, AARS2, AGL, ATP6V0D1, CDK2AP1, LINC01621, ADGRF4, ALDOA, BZW1, ANKS3, ATP13A1, ACBD6, ATXN7L1, CALHM2, CA14, ARMC3, POLR1G, CALU, AIFM2,
AFAP1L2, C11orf24, ABHD12, BDP1, CATSPERT, FAM174C, ACTR8, ODAD1, AP1G2, NAXE, BTN2A3P, C11orf16, ARSA, C1R, BHLHE40, CCDC38, BAGE2, CACNA1D, BKGD, ANAPC16, ARL6IP4, ADNP, BABAM1, AKAP12, BBS1,
ADGRA2, ATP5PF, MIX23, ALAS1, ACSM3, CCDC141, ADCK5, APBB1, CFAP299, ANGPT2, ARHGEF40, ADISSP, AGBL3, ADSS1, B4GALT3, B4GALNT1, CCM2, YJU2, ANKRD36B, AIFM1, AMN, C22orf39, BMS1P4, CD19, C18ORF21,
ARL4D, ADGRG6, CCNK, CCAR2, ADORA3, ADK, C22orf31, GPAT4, BGN, CRYBG1, ATG12, ACBD7, CCT4, CCDC106, AIM2, ARMCX5, CDC73, AVEN, CFAP206, BRSK2, STMP1, BCL2L13, TMEM250, ANAPC1, SLIRP-OT1,
CHCT1, BORA, ASCC1, ASTE1, APMAP, ATP2A1, ABLIM3, CAT, ACKR4, B4GALT7, ANO3, CAPN7, BOD1, ARHGAP19, TEX55, ADAR, ADAMTSL3, ART3, C2CD4D, ARVCF, ACSF3, ATP5PB, GON7, ABHD3, AQP11,
MAIP1, LINC02817, AUH, ARHGEF11, AGR3, AP4S1, ATP5IF1, ACE, ARHGEF38, AIRE, C8G, API5, ATG4C, ABTB2, VMA22, CACNB3, CAMK1, ACAA1, BCL3, ANGPTL4, BRDT, ADCY4, ALKBH6, CCR10, ABT1,
FAAP24, ADAM23, ATP6V0CP3, ACTR3, FSAF1, ASAP3, PGGHG, CCNL2, CLMB, CDC45, BBS4, ABHD13, HIKESHI, ATG9A, CDK7, ARPC1A, ADAMTS19, CDC42BPA, ADAM12, C22orf46P, TLE5, ARL5A, HROB, AJUBA, CCDC152,
BAP1, CCDC167, ABCB10, APOD, ANKRD65, CASD1, CASZ1, ALDH1A2, ADCY1, ATXN1L, ACVR1C, C20orf203, AGO1, CC2D2B, IL40, CDH3, AKAP7, AMDHD1, ABTB3, ALOX12, ARHGAP1, BMF, AKT1S1, GPAT3, ADAM17,
ADPRM, ANP32A, AGRN, CACNB1, C11orf71, C8orf76, BSN-DT, ADAT1, ADAMTS16, AFG3L1P, CDK8, CALM3, CCL8, ATP11A, AHSG, AURKB, C3AR1, ATL2, ATF6B, BTRC, CCT3, BCL10, AP3M1, ATXN3L, BRME1,
ADAMTS14, AURKAIP1, APTX, C2CD3, C5, AP1S3, ANKMY1, ANKRD6, ARMCX1, CCDC169, ADORA2A-AS1, CAMK2D, ATOX1, ANKLE2, COXFA4L3, CAPN10, PEX39, DEPP1, ANKRD29, ADAM9, ALDH1A3, ARL11, CYBC1, BNC1, CCT6A,
ADAT2, APC, CFAP119, B4GALT1, CYREN, BCKDHA, SAMTOR, AMIGO1, ARHGAP30, BCL2L12, ARHGAP5, ARHGAP22, CCDC144CP, TSPOAP1, ARIH2OS, B3GAT3, ANKRD26P1, C1QTNF6, CATSPERD, ATP11C, TMEM273, CASP8, ALG6, CCNYL1, ANKRD19P,
CATSPER2P1, CDC123, CCDC107, ACHE, ABHD8, AP2A1, CDC20B, APPL1, ATMIN, ADAMTSL5, CAPG, CLBA1, JHY, ARMC2, CABIN1, CCDC177, ATP7B, ARHGAP31, KYAT1, ARPIN, NOPCHAP1, AQR, ANKRD46, CCL17, C1orf141,
BRI3, C5orf24, POPDC1-AS1, LINC02913, C1S, CADM1, BASP1, ARRDC2, ASB6, ATAD1, AMOTL1, AKT2, BCL7A, ARMC8, ATP5MC3, CASP9, CDC25C, ADNP2, ABHD2, GRK2, ANAPC13, BOLA1, ACD, BIN1, C12orf60,
BLNK, TEDC2, BAZ1A, AAGAB, GATD3, CC2D1B, CCNT2, ADM, CD55, CCNO, ACTL6A, C2orf76, CCPG1, ARID3B, ADH5, CDCA4, ASB1, APH1B, AK5, BDKRB2, BTBD1, ANGEL1, APOBEC3F, ANKRD18B, APOBEC3C,
C14orf119, ARAP2, ATP6V1C1, CACFD1, CCDC138, ARSJ, BRMS1L, BCS1L, BID, C1orf74, ANKHD1-EIF4EBP3, ACVR1B, TIMM29, CBX2, ARHGEF17, AXIN2, CCDC102A, CCDC62, CABLES2, GOLM2, ANKRD33B, CCKBR, ATXN7L2, C5orf63, BIN2,
ATAD2B, ALKBH2, ANKRD52, CCDC148, CBFA2T2, LINC02694, CARD8, ARHGEF37, CCDC122, ADRA2A, PAXX, CCDC181, ATF7, PHAF1, CALR3, APOL1, CCDC34, ACOT1, ASRGL1, AGTPBP1, CCDC6, ABCB4, BRIP1, ACAD8, C1D,
AHSA1, CDC42BPB, BEND4, ARHGEF10, BRAP, ARL8A, CCNT1, ABCA8, CCDC17, AMD1, CCDC85C, CIMIP6, CCDC169-SOHLH2, ATP6V0E1, ARL6IP5, CCL13, BCL9L, ABCC6P2, ACSL5, ANKS1A, AKNAD1, ACADVL, GRK3, ARHGAP42, BRD7,
CAPN5, ABHD4, ARF1, AKIRIN1, BMP1, C1orf174, ASPH, B4GALNT4, C17orf67, ABCC2, CDK11A, BTAF1, CA5BP1, ATG10, BRD3, CFAP410, ANKRD30BL, CDKL2, BARX2, ADAMTS7, ZNG1B, B3GALT5-AS1, ARPC3, AGTR1, COQ8B,
TMEM268, ABCA11P, AP5M1, TMEM266, BACE2, CDC16, ARHGAP44, ACTA2, SPINDOC, AKAP9, RIOX1, ANKRD55, BEX4, ACBD3, C9orf50, AIDA, BCAT1, ARFGEF3, ASTN1, AP1S1, NAXD, CD58, CAMTA1, BHMT, BYSL,
C1QL3, ADGRL1, CD4, ARF5, ASAH2B, CCDC85B, ADA, LIAT1, ATG2B, ADAD2, BCL2L11, ACTC1, AGPAT5, ACTR10, C6orf58, BATF, ADD2, ACSL3, CACNG6, ARPC2, CCDC83, RNF32-DT, ACTR3B, ARRB2, ACP1,
CAMK2N2, ABTB1, C1QTNF2, APOB, CACNA2D3, AHCY, LINC02872, ANKRD35, CD2AP, BTN1A1, ARL9, BICDL3P, BCKDHB, AKAP5, C6orf52, CASQ2, ZNG1A, ARMCX4, AGO3, CD24, CADPS2, B4GALNT2, CDK5R2, ANKRD16, ALDH1L1,
AP4E1, ABCF3, CARS2, CDK16, BCDIN3D, CBARP, ANAPC10, ANO2, CASKIN2, AXL, CDK12, APP, BPIFC, DEUP1, ADGRD2, ANXA3, POPDC1, B3GNT9, AKIRIN2, CCAR1, CD200R1, AKR7L, CDC37, CCDC74A, AP5S1,
BMPER, BRI3BP, AREL1, AKT3, AARD, CD9, ATN1, ARHGAP10, ABCB6, CDC7, AKIP1, ARHGAP18, ACACA, BTC, B4GALT6, AKR1A1, ASPA, ALG11, FAM241B, CDK18, ACY3, APOBEC3G, ADAT3, AGAP1, ANO8,
ANGPTL2, AMZ2, ARNT2, SPMIP4, CENPS, BNIP2, ARL10, CDC42BPG, BORCS6, BAGE3, ACTR2, AXDND1, CCDC92, C1orf50, ANGEL2, CPLANE1, AP3S2, RTL10, AFMID, ACYP1, ACADM, BCCIP, ACTR1B, AHSP, ASB4,
SPMIP2, ART4, CDK6, LINC03040, AFG3L2, CALCOCO2, AQP6, AP1AR, ARHGAP25, C11orf96, BEX1, CD109, BAHD1, ATP1B3, ATXN10, AOX1, CAPS2, CCNI, ATR, ARSI, CDH24, ACOT12, CALR, SVBP, ARHGAP12,
ATOH8, CA2, ASB9, CDC14A, RUSF1, FAAP20, ANKLE1, ALKBH3, ACRBP, CCDC136, CASP4, CFAP68, ADIRF, AUNIP, CDHR4, CA11, BTN3A1, SPMAP1, CAP1, CCNE2, CCDC77, ACLY, BROX, ABCA1, BOP1,
ASF1A, CARS1, ARRDC1-AS1, APOM, ATXN2, CHLSN, AP2S1, CBX1, ABL2, BET1L, B3GALT6, ALG8, B3GALNT2, C18orf63, ATP7A, BBS9, C9orf78, ADGRG2, BCRP2, AGMAT, HOATZ, AGPAT2, AEBP2, ACSL4, CA6,
MAPDA, CDC25B, C9orf43, ATP13A2, ALMS1, CCL26, CACNA1E, BDNF, APLN, ATP8A1, GPRASP3, C22orf15, BTF3, ATP5MF-PTCD1, ACOX2, ACAT1, ADAM5, ABCB9, BRAT1, ARPC1B, BRPF1, CDCA5, DCPH1, CCL28, AK2,
CAMK2G, ARX, ASB7, AFF1, C9orf40, ACVR2A, ACOX1, CD93, C9orf85, ADH4, ATP6V0D2, ABCA2, ATP10A, ABLIM1, ACER3, ARFRP1, ASB16, ADRA1A, BST2, AHCYL1, ALDH2, C10orf95, C19orf53, CA12, CD274,
CASS4, AFAP1, BOLA3, ARID1B, ARL16, ANO4, C18orf32, C2CD4A, LINC02875, VSIR, ANKRD11, CASK, BSN, ABCB8, ACOT9, APLP2, C2CD2, ACOT8, CDH11, CDH15, FAAP100, BBC3, BAD, LY6S-AS1, CAPNS1,
CATIP, C16orf89, AGPAT3, AKAP8, CCDC68, ABCA7, CCDC86, BAHCC1, PPDPFL, CABLES1, BLM, CDC42EP4, ACAA2, CALB1, ANP32B, ARHGAP29, ADI1, BBLN, ACO2, ANKRD53, ADRA2B, CDC27, BAG5, MICOS13, ATG13,
AFAP1L1, CACTIN, ATP6V0B, ADGRF3, ARHGEF9, ACAD9, SPRING1, LINC02909, CDC14B, ANKRD39, ASAH1, LINC02902, ARMC12, ATP5ME, ADCY3, ZNG1C, C19orf44, CFAP184, CCDC171, C5orf15, AKAP8L, LRTM3, BBOF1, BTBD8, C9orf163,
ARMC6, CFAP210, B3GNT1, APEH, APOC4, C10orf88, ACADSB, CDK4, ANOS1, AZIN2, BPTF, BPNT1, BRD8, CAMTA2, APOBEC3H, RAB5IF, BMERB1, AVPR1B, ASB9P1, AP2M1, QNG1, CIMAP2, ANO5, ACP6, BLMH,
CALCR, BCL2L10, CDC42EP2, BET1, ARL2-SNX15, BMP8B, ARL2BP, C21orf91, CAB39L, ALDH5A1, CASP3, ANKRD18A, CDC42SE1, BLVRA, C14orf39, DEMA1, CALB2, SLF1, ACSF2, CALCRL, ACVR1, ADAMTS5, BLOC1S2, ANXA2, C1QL4,
CD46, C1orf122, ATP6V0C, ATP6V1D, ABHD12B, C7, BAG1, BORCS7, CCP110, ARPC4, AAR2, BBS7, CCDC8, C8orf44, ABCA12, CBX6, CZIB, CAND2, C16orf86, CCDC57, ARMCX5-GPRASP2, ABCG4, VPS50, DORIP1, PALM2AKAP2,
ASB11, ADPRS, CDC34, CCDC61, ARSG, CBX5, CFAP263, C1orf159, SPMIP3, ABCD4, AK9, CCDC134, CIMIP2C, ASTN2, AKT1, CAMSAP2, BEST1, ATF4, AATF, WDCP, ACAP2, ANKRD44, ARV1, CCDC180, AQP1,
C14orf132, BMAL2, ARHGAP33, CDK5, ALS2CL, CARD6, HDIP1, ADRM1, CBLL1, C5orf34, BTN3A2, AWAT2, CD63, QTGAL, CCNL1, B3GAT2, ATXN1, ANAPC4, ASB16-AS1, AMDHD2, BFAR, BNIP1, ADAMTS6, ATG16L2, ALCAM,
C2CD4B, ATP6V1H, AACS, ATXN3, CCND3, AVPR2, AIFM3, PGCKA1, ATP5MF, AP1B1, APLP1, KICS2, ADM2, ANAPC2, ADH1A, BCO2, CBX8, BNIP3L, CCDC24, APCDD1L, ANXA2R, CCDC81, ANKRD54, AOPEP, CCDC14,
ATP5F1A, CFAP298, ARFGAP2, ATP8B5P, ARHGEF12, BMP6, AKR1C2, CCNI2, ANTXR1, CALCA, ABI2, CDC6, ARFGEF2, CCDC157, C11orf52, ALOX12P2, ATP6V1F, CDC42SE2, ACTL10, APEX1, ARF3, C1GALT1C1, CAPRIN2, ATF6, METTL26,
COQ8A, CCSER1, CBL, AGBL5, ADAMTS12, BEND7, C1QTNF1, CCDC163, STUM, ABCB7, BHMT2, CCDC30, C3orf70, ALYREF, AEBP1, ARMH4, BEX5, MISO1, BMI1, AS3MT, CCL7, ZNF22-AS1, ATP1A3, AGPAT1, BHLHA15,
AIMP2, CARD10, C19orf38, AGPS, CARINH, CCDC9B, AGMO, ADGRD1, CBLB, CCDC9, C11ORF48, ARRDC4, APOL6, BMP2, ALG10B, CCDC39, CDK11B, B3GNT4, SHLD1, CBLN3, CCNA2, APBB3, AK3, ATRN, C4orf33,
RMC1, CDKL1, ANKRD24, CCDC80, AKR7A3, ACY1, ATP5F1E, BBX, ANXA5, MYG1, CDK17, AVPR1A, CD300LG, CCDC12, CAHM, C3orf49, ANKK1, CBFB, BPHL, BIN3, TEX56P, CCDC184, CCT7, AP3S1, BCAS2,
BMPR1A, ATAD3A, ALDOC, CDH8, ALPK1, CDC37L1, CFAP20DC, ASAP1, ATIC, APOL3, BHLHE22, ATL1, C11orf91, TERB2, APOC4-APOC2, C20orf144, CAMK1D, ADCY8, SPACDR, ALDH8A1, CD1D, ADGRV1, CCDC74B, FYB2, CAV2,
ATAD3C, CCDC40, PAK6-AS1, FIMP1, C16orf82, BCAR3, SHFL, C5orf46, ABHD16B, ATG4B, CD151, B3GALT4, C1RL-AS1, A2ML1, ADTRP, ABHD14B, YJU2B, AMELY, ANO9, ADO, C20orf141, CCDC175, CDCP2, C1orf115, ABHD17B,
ATP1A1-AS1, C1orf21, ATP5F1D, AAMP, CDC25A, BMP5, AKR1B10, AKR1C6P, CCDC142, CACNB4, ATP9A, ARHGEF10L, ARL14EP, ACAD11, C20orf96, ALK, C1orf54, ADAM22, CD320, CCDC172, ALG9, AURKA, ADAMTS9, BCL9, NKAPD1,
C1GALT1, C1orf198, CABCOCO1, CCDC137, AGAP3, AHI1, ARMC7, ARL15, AGBL2, ATP5MJ, BAG3, CCDC110, ADCY9, ALAD, ALG14, BRK1, ATP5MC1, CADM4, BSPRY, ASXL1, AKR1C8, BAZ2A, C4orf36, HAPSTR1, CCS,
AEN, CCDC126, AGT, CDCA7, C3orf38, ABCC13, SGF29, ASPHD2, ALG2, CCDC28A, AGBL4, ATG101, ABHD5, ALOX5AP, ANP32E, MTRES1, ADRB1, ATP5MC2, ATF3, C2orf68, CARHSP1, UQCC6, ALX1, ABHD17C, ACP3,
BRIX1, CDH4, ARSK, ACTR6, ACMSD, AASDH, ABCA3, BSDC1, B2M, AARSD1, ADAP2, BEND5, ABCA9, RHEX, AMER2, ASB2, AK7, C3orf80, MTRFR, C8orf82, TWNK, CCDC28B, ABCC1, AP3B1, ARL4C,
BCL2, ABHD1, AP1G1, NCBP3, APRT, CASC15, ASNS, BRMS1, ANKIB1, BRD9, CBY1, ASPN, ADAMTS10, CARM1, ACP5, ANKRA2, ACTR1A, APOO, APOL2, CCNJL, AVL9, ARMH1, APOC2, BTG3, AP4M1,
AMIGO2, MTNAP1, AMIGO3, B3GALT2, ALG3, ANKH, ANKRD31, APOBR, CASP7, C15orf61, CCDC112, ADCK2, BOK, MOSMO, C4orf51, AUTS2, ABHD14A, ATE1, CBR4, ARIH2, AIG1, ACSS2, ARMC5, ANXA2P2, BARD1,
CAPZA1, ACTRT3, AAA1, FLACC1, BLVRB, BTF3L4, APLF, ARL13B, ADCY2, ATOH7, C8orf44-SGK3, PCOTH, APAF1, ACOT11, CD99L2, CCR1, C2orf66, CAPN2, APOBEC3D, BAGE5, ASPHD1, C11orf87, CCT2, BAG2, AGFG1,
ANKRD45, A4GALT, VPS35L, ANKRD17, ANXA11, ARHGEF26, ADD1, B3GALNT1, C5orf22, CFAP73, CARD19, AHNAK, ZNG1E, ATM, ADGB, BOC, CCDC63, ANKRD10, CCDC78, BLOC1S1-RDH5, ASS1, FMC1, ADPGK, AP1S2, ARGLU1,
CD82, BLOC1S4, ACAT2, BBIP1, AKAP11, B4GALT4, AGFG2, GET3, CDA, BMPR2, ABCC10, RBIS, BAX, AIMP1, CCDC149, B4GALT5, COA8, CDH2, ABCD2, CAP2, CDC42, CCNDBP1, NOCT, INTS15, INTS13,
ATG3, ADGRE2, ALDH1B1, C9orf72, AMN1, ABLIM2, CDH19, ACBD4, C19orf48P, CCT6A3P, BIK, CD14, C1QL1, BAGE, ATAD3B, BLOC1S5, ARHGAP24, ABCC3, BTBD19, CDIN1, AGK, BIRC5, CAND1, CFAP276, ARL5C,
ALKBH5, ABCC6, AZI2, ATP2A3, CATSPERG, C1QTNF7, BAMBI, CAAP1, APOC1, BLOC1S5-TXNDC5, CBX3, ARHGAP20, CCDC186, BCLAF1, MIR1915HG, CCDC7, ALG1, ABHD17A, ARTN, ADPRH, ATP1B2, ANXA7, CCDC15, C19orf73, BCAP29,
ABHD6, ARHGAP21, BMP8A, BIRC6, CD83, CCDC185, ANKZF1, ANKRD12, ARHGAP11A, CCNB1IP1, C11orf68, ACO1, ATRX, CARD9, ADRA2C, BICD2, CACNA1A, ADSL, ANXA9, ALPK2, CBS, DRC2, CENPS-CORT, BBS5, CCDC66,
AQP3, BCL11B, CCZ1, BOK-AS1, CDC5L, ATL3, C22orf23, ATG4D, CAPZA2, ARHGAP8, BEST4, BBS12, ATRNL1, IHO1, ARAF, CCT6A2P, BEAN1, BUD13, BRINP3, BCHE, BMPR1B, ALLC, ABCA17P, ARIH1, CDC26,
ASXL2, CAPN1, ADGRB3, B9D2, CDK2AP2, CAD, ANKHD1, CACUL1, ASCC2, ARPIN-AP3S2, DRC12, AVPI1, ACBD5, ASL, ARFGAP3, DMAC2L, ADAM19, APOH, ARMC10, C1RL, APOA1, CCDC69, ARMC1, ARFGEF1, C8orf58,
ADAMDEC1, C12orf57, ADAMTSL4, WASHC3, ARHGAP5-AS1, ABCC11, ANXA6, TRMO, ANKRD9, BRWD1, ANKRD36, BSND, BOLA3-DT, BAIAP3, BRSK1, ACAN, C7orf25, ARFIP2, CD72, CACNA2D1, ABHD14A-ACY1, ANKRD18DP, BAIAP2L1, CBX4, ATF2,
ARL6IP1, APOE, BCKDK, ABCA13, CARF, NICOL1, CDCA7L, AP3M2, CASC3, ARMH3, CCDC146, CALCB, BSCL2, ASXL3, BPGM, CAB39, EPOP, ATRIP, BST1, ABCA6, ADGRF2P, CD80, AAAS, AURKC, ACSS3,
C17orf75, ADAM11, ACOT7, ADIPOR1, CADM2, ABI3, ZFTA, ART5, BICDL1, ATF7IP2, CASP6, C5orf52, ARID4A, ANO10, C19orf12, APOBEC3B, C1QTNF9B, C1orf216, BSG, B3GNT2, APPBP2, ASPSCR1, ATXN7, ATF7IP, HPF1,
MEIOC, BTD, BTBD10, CDCA8, C2orf15, ARSL, CAMKMT, SMIM29, AKAP1, CD99P1, ATP10D, BANK1, C1orf220, BTN2A2, ACSL1, BIRC3, CBR3, ATP6V1G2, C2orf69, S1PR3, ATPAF1, APPL2, ATP2C1, ABI3BP, CCDC144NL,
ARGFX, CCSAP, CIROZ, CALM1, B3GLCT, CATSPERB, ABCE1, ATG5, CAMKK1, ADORA2B, ARID4B, ABCC5, ADAM33, TMEM267, IFTAP, CC2D1A, CD59, CFAP97D1, AIP, ANKRD34B, CAPN15, ACTMAP, CCDC82, AHDC1, BAGE4,
ATP6V0A2, ANKFY1, AJM1, CDIP1, ARID3C, ALDH7A1, ASB13, CCZ1B, CCNB2, ACP2, ARPC5, C4orf46
